Phenotype: increased susceptibility to kidney reperfusion injury
Species: Mus musculus
Database: Mouse Genome Informatics, Mammalian Phenotype annotations of single-gene genotypes
Description: an increased likelihood or extent of damage to the kidney when the blood supply is restored after a period of ischemia
Identifier: MP:0004041
Synonyms: decreased resistance to kidney reperfusion injury; increased susceptibility to renal ischemia/reperfusion injury
Parent terms: is a abnormal susceptibility to kidney reperfusion injury

Genes whose perturbation gives this phenotype (6):
- Cd59a (CD59a antigen): Cd59a<tm1Bpm>/Cd59a<tm1Bpm> PMID:15331407
- Smad3 (SMAD family member 3): Smad3<tm1Cxd>/Smad3<tm1Cxd> PMID:18434384
- Adora1 (adenosine A1 receptor): Adora1<tm1Jgsc>/Adora1<tm1Jgsc> PMID:17928414
- Tgfb1 (transforming growth factor, beta 1): Tgfb1<tm1Doe>/Tgfb1<+> PMID:18434384
- Cr1l (complement C3b/C4b receptor 1 like): Cr1l<tm1Hmo>/Cr1l<+> PMID:16444293
- Cldn2 (claudin 2): Cldn2<tm1Lex>/Y PMID:27214555
